# phosphate ion uniporter activity

Organism: Rattus norvegicus
Source: Gene Ontology annotations
Aspect: molecular function
Evidence codes: IDA direct assay; IEA electronic annotation; ISO sequence orthology; ISS sequence or structural similarity

Catalysis of the active transport of a phosphate ion across a membrane by a mechanism involving conformational change, where energy for active transport is derived from membrane potential if the solute is charged.

Genes annotated directly (3):
- Ucp2 (uncoupling protein 2): enables, ISS; IEA; ISO
- Slc17a7 (solute carrier family 17 member 7): enables, IDA PMID:29642010; ISO
- Slc17a6 (solute carrier family 17 member 6): enables, ISS

Identifier: GO:0140787
Parent terms: is a phosphate transmembrane transporter activity; is a membrane potential driven uniporter activity
